Organism: Homo sapiens
Source: Probes & Drugs

Targets (5):
- CRHBP (corticotropin releasing hormone binding protein): biochemical pActivity 4.78
- CRHR2 (corticotropin releasing hormone receptor 2): biochemical pActivity 4.78
- PPARA (peroxisome proliferator activated receptor alpha): biochemical pActivity 4.57
- PPARD (peroxisome proliferator activated receptor delta): biochemical pActivity 4.57
- PPARG (peroxisome proliferator activated receptor gamma): biochemical pActivity 6.63; cellular pActivity 6.34

Compound: AMORFRUTIN A
